Organism: Caenorhabditis elegans
Source: Alliance of Genome Resources disease annotations
Evidence codes: IEA electronic annotation

Associated genes (1):
- daf-18 (Phosphatidylinositol 3,4,5-trisphosphate 3-phosphatase and dual-specificity protein phosphatase daf-18): implicated via orthology, IEA based on Pten (Mmu)

Further genes annotated to more specific terms (4):
- akt-2 (Serine/threonine-protein kinase akt-2)
- akt-1 (Serine/threonine-protein kinase akt-1)
- sec-23 (Protein transport protein SEC23)
- age-1 (Phosphatidylinositol 3-kinase age-1)

Disease: Cowden syndrome
A hamartoma syndrome characterized by multiple noncancerous, tumor-like growths (hamartomas) and an increased risk of certain forms of cancer, especially breast, thyroid and endometrium.
Identifier: DOID:6457
Synonyms: CD; cerebellum dysplastic gangliocytoma; cerebellum dysplastic gangliocytomas; Cowden's disease; Cowden's syndrome; Cowden disease
Parent terms: is a hamartoma syndrome
Child terms with annotated genes: Cowden syndrome 1 (1); Cowden syndrome 5 (1); Cowden syndrome 6 (2); Cowden syndrome 7 (1)
